# HLA-A

Organism: Homo sapiens
Source: miEAA, NPInter mature

microRNAs (76):
- hsa-miR-1205
- hsa-miR-1224-3p
- hsa-miR-1236-3p
- hsa-miR-124-3p
- hsa-miR-1299
- hsa-miR-130a-3p
- hsa-miR-130b-3p
- hsa-miR-136-3p
- hsa-miR-146a-3p
- hsa-miR-146b-3p
- hsa-miR-148a-3p
- hsa-miR-148b-3p
- hsa-miR-149-3p
- hsa-miR-152-3p
- hsa-miR-154-3p
- hsa-miR-188-3p
- hsa-miR-1909-3p
- hsa-miR-1915-3p
- hsa-miR-193a-3p
- hsa-miR-198
- hsa-miR-205-3p
- hsa-miR-214-3p
- hsa-miR-218-1-3p
- hsa-miR-22-3p
- hsa-miR-224-3p
- hsa-miR-23a-3p
- hsa-miR-23b-3p
- hsa-miR-3126-3p
- hsa-miR-3127-5p
- hsa-miR-3150a-3p
- hsa-miR-3153
- hsa-miR-3200-3p
- hsa-miR-3202
- hsa-miR-323a-3p
- hsa-miR-342-3p
- hsa-miR-34a-3p
- hsa-miR-34b-3p
- hsa-miR-34c-3p
- hsa-miR-362-3p
- hsa-miR-376c-3p
- hsa-miR-380-3p
- hsa-miR-412-3p
- hsa-miR-423-3p
- hsa-miR-4264
- hsa-miR-4302
- hsa-miR-4303
- hsa-miR-4311
- hsa-miR-4323
- hsa-miR-449a
- hsa-miR-449b-3p
- hsa-miR-449c-3p
- hsa-miR-500a-3p
- hsa-miR-500b-5p
- hsa-miR-502-3p
- hsa-miR-503-5p
- hsa-miR-506-3p
- hsa-miR-518c-3p
- hsa-miR-532-3p
- hsa-miR-558
- hsa-miR-574-3p
- hsa-miR-589-3p
- hsa-miR-593-3p
- hsa-miR-608
- hsa-miR-615-3p
- hsa-miR-625-3p
- hsa-miR-626
- hsa-miR-630
- hsa-miR-636
- hsa-miR-7-1-3p
- hsa-miR-759
- hsa-miR-764
- hsa-miR-766-3p
- hsa-miR-767-3p
- hsa-miR-873-5p
- hsa-miR-874-3p
- hsa-miR-92a-2-5p
